Organism: Homo sapiens
Source: Harmonizome dataset DisGeNET Gene-Disease Associations
Set type: disease
Association: gene-disease associations curated from genetic association studies
Measurement: genetic association by data aggregation from genome-wide association and other genetic association studies

Genes (7):
AOC3 GOT2 HSPA5 IL6 NLRP3 PCYT1A TAGLN

Gene set: Acute Vascular Insufficiency Of Intestine (Disorder)
Link: https://www.disgenet.org/browser/0/1/0/C0001363
